VSIR
Homo sapiens, miEAA, miRTarBase mature

microRNAs (34):
- hsa-miR-7106-5p
- hsa-miR-195-5p
- hsa-miR-608
- hsa-miR-4525
- hsa-miR-759
- hsa-miR-765
- hsa-miR-1275
- hsa-miR-4665-5p
- hsa-miR-4533
- hsa-miR-6835-5p
- hsa-miR-3202
- hsa-miR-6803-5p
- hsa-miR-92a-2-5p
- hsa-miR-497-5p
- hsa-miR-424-5p
- hsa-miR-6766-5p
- hsa-miR-15b-5p
- hsa-miR-4651
- hsa-miR-7110-5p
- hsa-miR-16-5p
- hsa-miR-6842-5p
- hsa-miR-15a-5p
- hsa-miR-6756-5p
- hsa-miR-4472
- hsa-miR-6081
- hsa-miR-922
- hsa-miR-6838-5p
- hsa-miR-625-5p
- hsa-miR-16-1-3p
- hsa-miR-5010-5p
- hsa-miR-6751-5p
- hsa-miR-6752-5p
- hsa-miR-4447
- hsa-miR-6825-5p
